# Salivary Gland Pleomorphic Adenoma

Organism: Homo sapiens
Source: DisGeNET, all sources
Class: Neoplastic Process

Score 0.3 or more (2):
- PLAG1 (PLAG1 zinc finger)
- HMGA2 (high mobility group AT-hook 2)

Score 0.1 to 0.3 (4):
KLK3, PROS1, NPEPPS, PSAT1

Score below 0.1, mostly text-mined (57):
TNF CRP AR FOLH1 HLA-C IL2RA IL17A ISG20 FOXP3 ANGPT1 APEX1 BNIP3 TSPO CD44 CHRM3 CRYGD CTLA4 EGR1 EN2 ERBB2 FGF2 FGF13 GNAS HIF1A HLA-B
HLA-DRB2 HTC2 IFNG IGFBP3 IGH IL2 IL12B IL12RB2 MDM2 MTX1 PDE4A PDGFA PF4 TSPAN31 CCL3 CXCL12 TM7SF2 TWIST1 TNFRSF10A HCP5 SDS WIF1 SIRT1 PRPF31 IL22
PCA3 NANS DRAM1 CARD14 IL23R RNU12 CD24

UMLS: C1519176
